Mammary Neoplasms, Human
Homo sapiens, Enrichr library DisGeNET

Set type: genes associated with a disease
Resource: https://www.disgenet.org

Genes (475):
ABCB1 ABCC1 ABCG2 ABL1 ACHE ACTA2 ACVR1 ADAM10 ADAMTS1 ADAR AFP AGR2 AHR AKAP12 AKT1 AKT2 ALDOA ALKBH8 ANGPTL4 APC2 APOBEC3A APOBEC3B APRT AR ARAF
AREG ARF1 ARHGDIA ARRDC3 ARTN ATM ATP7B AURKA BAG1 BAP1 BARD1 BAX BCAR3 BCAR4 BCHE BCL2 BCL2A1 BIRC2 BIRC5 BMP2 BMP4 BMPR2 BRCA1 BRCA2 BRIP1
C1QBP CADM1 CASP7 CASP8 CAT CAV1 CCL20 CCND1 CCNE1 CCT5 CD109 CD40 CD74 CDA CDH1 CDH2 CDH5 CDKN1B CDKN2A CENPF CFL1 CHEK1 CHEK2 CLDN1 CLDN4
CLIC1 CLUL1 CMC2 CNR2 COL7A1 COMT COTL1 CPT1A CSF1 CSF1R CSF2 CSF3 CST6 CTNNB1 CTU1 CTU2 CUL5 CXCL12 CXCL2 CXCL3 CXCL8 CXCL9 CXCR4 CYP17A1 CYP19A1
CYP1A1 CYP1B1 CYP24A1 CYP2D6 CYP3A4 DAP3 DDIT3 DEK DEPP1 DES DHFR DIO3 DKK1 DLL1 DLL4 DNMT1 DNMT3A DNMT3B DPYD DSC3 DTX3 DYNC2H1 E2F1 EDNRB EEF1B2
EEF2 EFEMP1 EFNA1 EGF EGFR EIF2S2 EIF6 ELK3 ELP1 ELP3 EMSY ENO1 EP300 EPB41L3 EPHB4 EPOR ERBB2 ERBB3 ESR1 ESR2 ESRRA ETS2 ETV4 EVL EXO1
EZH2 F3 FABP7 FASN FBL FBXW7 FGD5 FGF10 FGF3 FGF4 FGFR1 FGFR2 FHL2 FKBPL FLNA FLT1 FN1 FOS FOXA1 FOXM1 FOXP3 FOXQ1 FST FTO GDF10
GJA1 GNAI2 GPER1 GPI GPNMB GPX1 GPX2 GPX4 GRB7 GSTP1 GUCY1A2 GZMB H1-2 H19 H2AX H2BC12 H2BC4 HADHB HES1 HEY1 HEY2 HEYL HHEX HIC1 HIF1A
HMMR HMOX1 HNRNPK HNRNPL HNRNPR HOXB13 HOXB9 HOXD11 HP HPSE HRAS HRG HSP90AA1 HSPA1B IBSP ICAM5 IDO1 IFNB1 IFNG IGBP1 IGF1 IGF1R IGFBP5 IGFBP7 IL1B
IL24 IL6 ITSN2 JAG1 JAG2 JUN KCNH1 KDR KIT KLK10 KMT2D KRAS KRT14 KRT18 KRT5 KRT8 LAMTOR5 LBX1 LDHAL6B LDHB LEF1 LEP LEPR LGR6 LIMD2
LLGL1 LLGL2 LOXL2 LPAR1 LSP1 MAL MAP2K7 MAP3K1 MDM2 MDM4 MECOM MED12 MED28 MEIS1 METTL6 MFGE8 MIF MIR101-2 MIR10A MIR10B MIR126 MIR127 MIR132 MIR141 MIR145
MIR146A MIR152 MIR200B MIR200C MIR205 MIR206 MIR214 MIR221 MIR222 MIR24-2 MIR29A MIR342 MIR345 MIR429 MIR489 MKI67 MME MMP1 MMP14 MMP2 MMP3 MMP9 MNX1-AS1 MRPL13 MRPL19
MRPL9 MRPS22 MRPS23 MRPS28 MRPS7 MST1 MT3 MTDH MTHFR MTR MYH9 NAT2 NCOA1 NCOA2 NCOA3 NCOR1 NDRG1 NDUFS3 NFKBIA NMBR NOP9 NORAD NOS2 NOS3 NOTCH1
NOTCH2 NOTCH3 NOTCH4 NQO1 NQO2 NR2F1 NR2F6 NRCAM NRG1 NRIP1 NSD2 NSUN6 NUDT2 OCLN PABPC1 PAEP PAK1 PALB2 PARP1 PCDHGB6 PDE2A PDGFA PDPK1 PDZK1 PER3
PGR PHB1 PHGDH PIK3CA PIM1 PIN1 PLA2G4A PPARGC1B PPM1D PPP1R12B PRC1 PTEN PTGS1 PTGS2 PTHLH PTPRD RAD51 RAD51B RAD51C RAD54L RAF1 RALYL RARA RARB RB1
RB1CC1 RBM3 RECQL RELA REPS2 RGS2 RIBC2 RNF115 RNF182 ROR1 RPL23A RPL31 RPS4X RPS6 RPS6KB2 RPS7 RPS8 RRAD RSPO3 RXRB SERPINB2 SERPINB5 SETBP1 SETD2 SFRP1
SFRP2 SFRP5 SHMT1 SIM1 SIRT1 SLC28A1 SLC2A1 SLC2A10 SLC2A2 SLC2A5 SLC39A6 SLC5A5 SLC67A1 SLCO1B1 SNAI1 SNAI2 SNCG SOD2 SPP1 SRC STARD8 STAT3 STAT5A STC2 STMN1
SYNE1 SYNJ2 TAFA4 TANK TBX3 TCL1B TERT TFAP2A TFPI2 TFRC TGM2 THBS1 THEMIS2 TLE3 TMEM25 TNF TNFSF10 TNIP1 TOP2A TOX3 TP53 TP53BP2 TP63 TP73 TRERF1
TSG101 TUBB3 TYMS UBE2C UMPS UPK1B VDR VEGFB VEGFC VIM VPS39 WNT10B WT1 WWOX XRCC2 XRCC3 YAP1 YBX1 ZC3H11A ZEB1 ZEB2 ZNF365 ZNF366 ZNF432 ZNF667-AS1
